juxtaglomerular complex
Mus musculus, Alliance of Genome Resources curated wild-type expression

Identifier: EMAPA:30449
Parent terms: part of renal cortex
Child terms with annotated genes: part of afferent arteriole forming the juxtaglomerular complex (5); extraglomerular mesangium (6); macula densa (18)
Aspect: anatomical structure

Genes expressed here (4):
- Aqp1 (aquaporin 1): (TS28, immunohistochemistry) PMID:18618131
- Lmo4 (LIM domain only 4): (TS28, knock-in reporter) PMID:15805422; (TS28, immunohistochemistry) PMID:15805422
- Pdgfa (platelet derived growth factor, alpha): (TS28, knock-in reporter) PMID:25166724
- Ren1 (renin 1 structural): (TS28, immunohistochemistry) PMID:12163396

Further genes annotated to more specific terms (27):
- Actc1 (actin, alpha, cardiac muscle 1)
- Akr1b7 (aldo-keto reductase family 1, member B7)
- Anapc11 (anaphase promoting complex subunit 11)
- Calm2 (calmodulin 2)
- Clcnka (chloride channel, voltage-sensitive Ka)
- Depp1 (DEPP1 autophagy regulator)
- Des (desmin)
- Foxj2 (forkhead box J2)
- Fxyd2 (FXYD domain-containing ion transport regulator 2)
- Hnf1b (HNF1 homeobox B)
- Klf9 (Kruppel-like transcription factor 9)
- Mt1 (metallothionein 1)
- Pdgfrb (platelet derived growth factor receptor, beta polypeptide)
- Pkd2 (polycystin 2, transient receptor potential cation channel)
- Ptger2 (prostaglandin E receptor 2 (subtype EP2))
- Ptger4 (prostaglandin E receptor 4 (subtype EP4))
- Ptgs2 (prostaglandin-endoperoxide synthase 2)
- Ptp4a3 (protein tyrosine phosphatase 4a3)
- Rorc (RAR-related orphan receptor gamma)
- Scpep1 (serine carboxypeptidase 1)
- Slc12a1 (solute carrier family 12, member 1)
- Slc12a2 (solute carrier family 12, member 2)
- Tfap2b (transcription factor AP-2 beta)
- Tfe3 (transcription factor E3)
- Trim44 (tripartite motif-containing 44)
- Vwa2 (von Willebrand factor A domain containing 2)
- Zfp91 (zinc finger protein 91)
